# Neural stem cell, Inferior colliculus

Organism: Homo sapiens
Source: CellMarker 2.0
Tissue: Inferior colliculus
Condition: normal

Marker genes (3):
- Nestin: experiment (PMID 28795331)
- PROM1 (prominin 1): reported as CD133; experiment (PMID 28795331)
- SOX2 (SRY-box transcription factor 2): experiment (PMID 28795331)

Cell Ontology: CL:0000047
Papers: Cells Expressing Prominin-1 in Neonatal Murine Inferior Colliculus Differentiate into Neurons and Glia. Molecular neurobiology 2017 (PMID 28795331)
